Organism: Danio rerio
Source: ZFIN single-gene phenotypes, by affected structure or process
Aspect: biological process

Genes whose perturbation gives this phenotype (2):
- msh2 (mutS homolog 2 (E. coli)): (disrupted) msh2<hu1886/+> ZDB-PUB-080707-5
- msh6 (mutS homolog 6 (E. coli)): (disrupted) msh6<hu1811/+> ZDB-PUB-080707-5

Phenotype: maintenance of DNA repeat elements
Any process involved in sustaining the fidelity and copy number of DNA repeat elements.
Identifier: GO:0043570
Parent terms: is a DNA metabolic process; is a chromosome organization
